Organism: Homo sapiens
Source: MSigDB 2026.2.Hs, GO biological process

Members (10):
AP3D1, ATG4B, BLOC1S5, BLOC1S6, OC90, OTOL1, OTOP1, SLC30A4, SLC44A4, TTC39C

Gene list: GOBP_OTOLITH_DEVELOPMENT
otolith development
Exact source: GO:0048840
